Lung_Noh05_43genes
Homo sapiens, GeneSigDB

Table 1a. NHBE cells present different gene expression profiles in response to trichostatin A treatment NOTE: Oligonucleotide microarray analysis was used to distinguish trichostatin A–dependent genes in both cell types and identify genes significantly overexpressed or underexpressed in A549 cells compared with NHBE cells following trichostatin A treatment.

Tissue: Lung
Study organism: Human
Platform: affy_U133A
Source paper: PMID 16357148, Table1a1

Genes (28):
CCNA1 CCNA2 CRLF1 CUL4A FGF5 G0S2 H2AZ1 IL11RA IL7R INHBC LMCD1 MBD2 MBD4 NASP PAWR PCTP SBF1 SIRT2 SLC23A1 SNRPF STC1 SURF1 TCFL5 TFDP1 THBS2
TYMS VGF ZNF277
